Organism: Homo sapiens
Source: Alliance of Genome Resources disease annotations
Evidence codes: IAGP association of genotype and phenotype; IDA direct assay; IEA electronic annotation; IMP mutant phenotype

Associated genes (4):
- GP9 (glycoprotein IX platelet): implicated, IAGP PMID:28131619; IAGP PMID:8972003; IAGP; 1 more | implicated via orthology, IEA based on gp9 (Dre)
- GP1BA (glycoprotein Ib platelet subunit alpha): implicated, IMP PMID:22044935; IAGP PMID:10089893; IAGP PMID:23995613; 7 more | implicated via orthology, IEA based on Gp1ba (Mmu)
- GP1BB (glycoprotein Ib platelet subunit beta): implicated via orthology, IEA based on Gp1bb (Mmu) | implicated, IAGP PMID:28131619; IAGP PMID:9116284; IAGP PMID:12945881; 1 more
- VWF (von Willebrand factor): implicated, IDA PMID:14717981

Disease: Bernard-Soulier syndrome
A blood coagulation disease characterized by autosomal recessive inheritance of mucosal bleeding, purpuric skin bleeding, epistaxis, and menorrhagia with prolonged bleeding times, enlarged platelets and absence of platelet aggregation in response to von Willebrand factor that has material basis in mutation in the GP1BA gene, the GP1BB gene, or the GP9 gene which are subunits of the platelet membrane von Willebrand factor receptor complex, glycoprotein Ib. The forms of BSS caused by homozygous or compound heterozygous mutation in these genes are here referred to as types A1, B, and C, respectively.
Identifier: DOID:2217
Synonyms: BDPLT1; Bernard-Soulier thrombopathy; BSS; deficiency of platelet glycoprotein 1b; deficiency of platelet glycoprotein Ib; Giant Platelet Syndrome
Parent terms: is a autosomal recessive disease; is a blood platelet disease; is a syndrome; is a Inherited Blood Coagulation Disease
Child terms with annotated genes: Bernard-Soulier syndrome type A2 (1)
